# ZNF527 (zinc finger protein 527)

Organism: Homo sapiens
Source: ChEA3 tissue library, prostate
Content: genes co-expressed with the factor in samples of this tissue

Co-expressed genes (300):
ZBTB8A, ZNF234, C5AR2, RNF125, TRMT9B, ZBTB8B, ZNF774, ZNF347, TCEANC2, ZKSCAN3, TRIM72, PGBD4, RP11-307A17.2, ALG14, ZNF283, TMEM236, ST8SIA5, OPRD1, NMNAT1, CCDC30, NPFFR1, CTD-2521M24.4, SAG, CYB5R5, ZNF382,
CSF2RA, ZNF713, CACNA1A, TRAPPC2, ZNF506, ZNF793, ZNF8, KIF6, GALR1, NIBAN3, MOGAT3, FAM47E, PCDHA4, CA5A, BCAS4, A1BG, MACROD2, ZNF674, CTCFL, ZNF566, ZNF101, LRRC57, TCF23, EYS, KIR3DX1,
C2orf81, SLC7A14, DRAXIN, MAS1, TMEM266, MYCBPAP, AGO3, HINFP, RP11-169L17.3, CACNG8, ZNF850, ZNF556, FAM227A, INPP5B, SLC60A2, F2RL3, RP11-111M22.2, ZNF891, C4BPB, ZNF660, AK9, MEFV, RHD, GABPB2, MTO1,
C2orf92, RP5-1000K24.2, ZDHHC15, MORN3, USP33, CCR4, NANOG, AP4S1, RPS6KA5, ZNF665, SPN, HELB, ZFP14, DRC8, DAPK2, FOXL2NB, ZNF788P, LRRC74B, CFAP74, EVI5, RILPL1, ASPA, ZC3H12D, ZNF383, ZNF611,
OR7D2, TSPAN10, P2RX5-TAX1BP3, TEX9, CRYBB2P1, IL12RB1, AC008072.1, TRIM73, ODF2L, TNFRSF9, ZNF568, DLEU1, WDR31, ANKS4B, IKZF3, ZNF554, CHRNA7, OLA1P3, LINC02210, FGGY, RPP14, SLC35E3, TYW5, THAP6, RAD51D,
ABRAXAS1, ZNF431, SLC24A4, RYR3, MCF2L2, SLC27A5, CNR2, KLHL6, MYO15A, TMEM192, PTGES3L, GPR155, FAM221A, ACBD7, TSLIG3C, HAUS3, UGT1A1, SLFN12L, DMAC2L, GPR137C, CFAP97D1, EFCAB6, ZNF829, ZNF670-ZNF695, PCDHB1,
KLRD1, SCRG1, ITK, FBXO48, USHBP1, ZNF426, CCDC122, PDE6A, TMC2, TOGARAM2, RP11-455G16.1, SLC1A6, CEP43, CASP10, HYKK, SLC16A10, ZNF667, RP11-551L14.4, ZNF570, ALG11, ZBTB25, WHAMMP3, MAGI2, ZNF557, NPAP1,
ZNF200, C4orf36, ZNF37BP, CTD-2554C21.2, CTC-281F24.3, TMEM116, CFAP221, SPEF2, HERC2P5, CROCCP3, HCAR1, GPALPP1, CFAP92, RP11-74M13.4, AC156455.2, HERC2P8, WHAMMP2, STK33, POU5F2, CMSS1, TRAPPC3L, ARSG, ZNF333, ORC4, HAMP,
SPATA17, KLHL33, ACTR3C, KCNG4, SLC14A2, ZNF26, SLC4A8, TCAF2, CEP126, NPHP3, ZNF766, FCAR, ABCC9, ZNF268, RHOH, CFAP107, MRPS17P1, FMO5, ZNF675, UBXN2A, ZNF470, AL023806.1, LCTL, PCBD2, ZNF519,
S100PBP, KIAA2012, ABCA9, C8orf34, CATSPER2, XKR4, TPH2, HTN1, ZNF546, KCNV1, EPPIN, CORIN, ZNF37A, SCN3B, LIN28A, GPR82, KIN, CCL16, SPATA6L, RNFT2, CCDC125, TLCD2, CDC20B, GPLD1, SLC35A3,
SLC28A2, METTL8, SPATA6, TUT4, SHC4, CHST6, ZNF169, GLIPR1L2, SANBR, SLC16A4, ZNF70, PAAF1, PPP5D1P, ZSCAN5A, TM2D1, SSTR2, LRMDA, PCDHGA8, ACSBG1, CTD-2245F17.3, ATP1A4, COL28A1, TMEM182, MIPOL1, IDO2,
ZNF85, CAPS2, RPAP2, PRDM7, ZC3H11D, GDAP2, GEMIN6, AS3MT, GNRHR2, TOGARAM1, GSG1, PRDM5, ZNF562, RP11-10O17.1, IYD, KPNA5, ANKLE1, RP11-153M7.3, RNF115, ACOT11, ACSF3, PLEKHA5, NUGGC, ZNF445, ATCAY
